Organism: Homo sapiens
Source: Harmonizome dataset HMDB Metabolites of Enzymes
Set type: metabolite
Association: protein-metabolite associations by manual literature curation
Measurement: association by literature curation

Genes (77):
- ABCB4 (ATP binding cassette subfamily B member 4)
- APOA5 (apolipoprotein A5)
- ARFGAP1 (ARF GTPase activating protein 1)
- ATP10A (ATPase phospholipid transporting 10A (putative))
- ATP10B (ATPase phospholipid transporting 10B (putative))
- ATP10D (ATPase phospholipid transporting 10D (putative))
- ATP11A (ATPase phospholipid transporting 11A)
- ATP11B (ATPase phospholipid transporting 11B (putative))
- ATP11C (ATPase phospholipid transporting 11C (ATP11C blood group))
- ATP8A1 (ATPase phospholipid transporting 8A1)
- ATP8A2 (ATPase phospholipid transporting 8A2)
- ATP8B1 (ATPase phospholipid transporting 8B1)
- ATP8B2 (ATPase phospholipid transporting 8B2)
- ATP8B3 (ATPase phospholipid transporting 8B3)
- ATP8B4 (ATPase phospholipid transporting 8B4 (putative))
- ATP9A (ATPase phospholipid transporting 9A)
- BDH1 (3-hydroxybutyrate dehydrogenase 1)
- CEPT1 (choline/ethanolamine phosphotransferase 1)
- CHKA (choline kinase alpha)
- CHPT1 (choline phosphotransferase 1)
- CLC (Charcot-Leyden crystal galectin)
- LCAT (lecithin-cholesterol acyltransferase)
- LPCAT1 (lysophosphatidylcholine acyltransferase 1)
- LPCAT2 (lysophosphatidylcholine acyltransferase 2)
- LPCAT3 (lysophosphatidylcholine acyltransferase 3)
- LRAT (lecithin retinol acyltransferase)
- LYPLA1 (lysophospholipase 1)
- LYPLA2 (lysophospholipase 2)
- MOGAT2 (monoacylglycerol O-acyltransferase 2)
- PCTP (phosphatidylcholine transfer protein)
- PCYT1A (phosphate cytidylyltransferase 1A, choline)
- PCYT1B (phosphate cytidylyltransferase 1B, choline)
- PEBP1 (phosphatidylethanolamine binding protein 1)
- PEBP4 (phosphatidylethanolamine binding protein 4)
- PEMT (phosphatidylethanolamine N-methyltransferase)
- PITPNA (phosphatidylinositol transfer protein alpha)
- PITPNB (phosphatidylinositol transfer protein beta)
- PITPNM1 (phosphatidylinositol transfer protein membrane associated 1)
- PITPNM2 (phosphatidylinositol transfer protein membrane associated 2)
- PITPNM3 (PITPNM family member 3)
- PLA2G10 (phospholipase A2 group X)
- PLA2G12A (phospholipase A2 group XIIA)
- PLA2G12B (phospholipase A2 group XIIB)
- PLA2G15 (phospholipase A2 group XV)
- PLA2G1B (phospholipase A2 group IB)
- PLA2G2A (phospholipase A2 group IIA)
- PLA2G2C (phospholipase A2 group IIC)
- PLA2G2D (phospholipase A2 group IID)
- PLA2G2E (phospholipase A2 group IIE)
- PLA2G2F (phospholipase A2 group IIF)
- PLA2G3 (phospholipase A2 group III)
- PLA2G4A (phospholipase A2 group IVA)
- PLA2G4B (phospholipase A2 group IVB)
- PLA2G4C (phospholipase A2 group IVC)
- PLA2G4D (phospholipase A2 group IVD)
- PLA2G4E (phospholipase A2 group IVE)
- PLA2G4F (phospholipase A2 group IVF)
- PLA2G5 (phospholipase A2 group V)
- PLA2G6 (phospholipase A2 group VI)
- PLB1 (phospholipase B1)
- PLCD3 (phospholipase C delta 3)
- PLD1 (phospholipase D1)
- PLD2 (phospholipase D2)
- PLD3 (phospholipase D family member 3)
- PLD4 (phospholipase D family member 4)
- PLD6 (phospholipase D family member 6)
- PLSCR1 (phospholipid scramblase 1)
- PLSCR2 (phospholipid scramblase 2)
- PLSCR3 (phospholipid scramblase 3)
- PLSCR4 (phospholipid scramblase 4)
- PLSCR5 (phospholipid scramblase family member 5)
- PLTP (phospholipid transfer protein)
- PNPLA6 (patatin like domain 6, lysophospholipase)
- PTDSS1 (phosphatidylserine synthase 1)
- SCGB1A1 (secretoglobin family 1A member 1)
- SGMS1 (sphingomyelin synthase 1)
- SGMS2 (sphingomyelin synthase 2)

Gene set: PC(24:1(15Z)/20:3(8Z,11Z,14Z))
Link: http://www.hmdb.ca/metabolites/HMDB08804
